Organism: Candida albicans SC5314
Source: Candida Genome Database phenotype annotations

Genes whose perturbation gives this phenotype (1):
- ICL1 (isocitrate lyase 1): null, homozygous diploid, classical genetics PMID:27073846

Phenotype: utilization of carbon source: absent (lactate)
Parent terms: is a utilization of carbon source: absent
